# RNA-directed DNA polymerase activity

Organism: Macaca mulatta
Source: Gene Ontology annotations
Aspect: molecular function
Evidence codes: IEA electronic annotation

Catalysis of the reaction: a 2'-deoxyribonucleoside 5'-triphosphate + DNA(n) = diphosphate + DNA(n+1); RNA-template-directed extension of the 3'-end of a DNA strand by one deoxynucleotide at a time.

Genes annotated directly: enables, IEA (26):
A0A5F7ZIA3, A0A5F8ALF4, A0A5F8AGV2, A0A5F7ZA72, A0A5F8AR17, A0A5F8A103, A0A5F8AFW1, A0A5F7Z8Z3, A0A5F7ZDG8, A0A5F8ALL2, A0A5F7ZBV9, A0A5F7ZKA1, A0A5F7ZZ89, A0A5F8AGL5, A0A5F8ACK1, POLQ, TERT, A0A5F7ZV64, A0A5F7ZX02, A0A5F7ZY91, A0A5F7ZPG5, A0A5F8ARJ5, A0A5F8A7E5, A0A5F8A0F8, A0A5F7ZZ33,
A0A5F8A5A2

Further genes annotated to more specific terms (4):
- DKC1 (dyskerin pseudouridine synthase 1)
- TEP1 (telomerase associated protein 1)
- TERF1 (telomeric repeat binding factor 1)
- TERF2 (telomeric repeat binding factor 2)

Identifier: GO:0003964
Parent terms: is a DNA polymerase activity
Child terms with annotated genes: telomerase activity (5)
